Organism: Mus musculus
Source: miEAA, GO Annotations indirect mature

microRNAs (22):
mmu-miR-101a-3p mmu-miR-101b-3p mmu-miR-106a-5p mmu-miR-107-3p mmu-miR-129-5p mmu-miR-144-3p mmu-miR-17-3p mmu-miR-181a-5p mmu-miR-199a-5p mmu-miR-20b-5p mmu-miR-210-3p mmu-miR-221-3p mmu-miR-26a-5p mmu-miR-31-5p mmu-miR-340-5p mmu-miR-342-3p mmu-miR-350-3p mmu-miR-377-3p mmu-miR-503-5p mmu-miR-5101 mmu-miR-7578 mmu-miR-9-5p

microRNA set: positive regulation of hormone biosynthetic process (GO:0046886)
